negative regulation of cell differentiation (GO:0045596)
Danio rerio, FishEnrichr library GO Biological Process GeneRIF

Set type: genes linked to the term through PubMed papers that mention both

Genes (11):
192346, tp53, ptk2ab, ppardb, flt1, nfixa, sox6, sox10, rgs2, vegfaa, kremen1
